# calcium channel regulator activity

Organism: Homo sapiens
Source: Harmonizome dataset GO Molecular Function Annotations 2023
Set type: molecular function
Association: gene-molecular function associations from curated gene annotations
Measurement: association by literature curation

Modulates the activity of a calcium channel. (Gene Ontology, GO_0005246)

Genes (38):
CACNG8, CACNG1, CAV3, CALM1, NRXN2, NRXN1, ITPR1, NPY2R, STIM1, CACNB3, FKBP1A, CACNG4, YWHAE, TNNI3, NPY, FKBP1B, CABP2, SRI, PRKG1, SLC30A1, STIMATE, MCUB, REM2, CABP5, CACNG7,
CALM2, PHPT1, S100G, REM1, GEM, AMBP, SGK3, RRAD, PACSIN3, CACNG6, STIM2, SGK1, CABP4

Link: http://amigo.geneontology.org/amigo/term/GO:0005246
